Afatinib
Homo sapiens, DSigDB

Evidence: approved drug, PubChem bioassay activity

Targets (38):
- BLK (BLK proto-oncogene, Src family tyrosine kinase): Kd 0.22 uM
- RPS6KA6 (ribosomal protein S6 kinase A6): Kd 3.1 uM
- TXK (TXK tyrosine kinase): Kd 3.1 uM
- ERBB4 (erb-b2 receptor tyrosine kinase 4): Kd 0.0063 uM
- ERBB2 (erb-b2 receptor tyrosine kinase 2): Kd 0.005 uM
- ABL1 (ABL proto-oncogene 1, non-receptor tyrosine kinase): Kd 0.23 uM; Kd 0.38 uM; Kd 0.42 uM; Kd 0.5 uM
- STK17A (serine/threonine kinase 17a): Kd 2.3 uM
- MET (MET proto-oncogene, receptor tyrosine kinase): Kd 2.2 uM; Kd 2.6 uM; Kd 6.0 uM
- DYRK1B (dual specificity tyrosine phosphorylation regulated kinase 1B): Kd 2.8 uM
- MAPK10 (mitogen-activated protein kinase 10): Kd 2.0 uM
- FLT3 (fms related receptor tyrosine kinase 3): Kd 1.4 uM; Kd 1.8 uM; Kd 6.2 uM
- DYRK1A (dual specificity tyrosine phosphorylation regulated kinase 1A): Kd 0.97 uM
- MKNK1 (MAPK interacting serine/threonine kinase 1): Kd 1.8 uM
- HCK (HCK proto-oncogene, Src family tyrosine kinase): Kd 2.2 uM
- CIT (citron rho-interacting serine/threonine kinase): Kd 2.9 uM
- MAPK9 (mitogen-activated protein kinase 9): Kd 2.1 uM
- SRC (SRC proto-oncogene, non-receptor tyrosine kinase): Kd 2.8 uM
- PHKG2 (phosphorylase kinase catalytic subunit gamma 2): Kd 0.47 uM
- MAPK14 (mitogen-activated protein kinase 14): Kd 1.3 uM
- EPHA6 (EPH receptor A6): Kd 0.34 uM
- SBK1 (SH3 domain binding kinase 1): Kd 4.8 uM
- HIPK4 (homeodomain interacting protein kinase 4): Kd 0.36 uM
- GAK (cyclin G associated kinase): Kd 0.079 uM
- DYRK2 (dual specificity tyrosine phosphorylation regulated kinase 2): Kd 1.8 uM
- AXL (AXL receptor tyrosine kinase): Kd 5.3 uM
- RIPK2 (receptor interacting serine/threonine kinase 2): Kd 2.7 uM
- EGFR (epidermal growth factor receptor): Kd 0.0001 uM; Kd 0.00011 uM; Kd 0.00012 uM; Kd 0.00014 uM
- FRK (fyn related Src family tyrosine kinase): Kd 1.4 uM
- PHKG1 (phosphorylase kinase catalytic subunit gamma 1): Kd 1.3 uM
- ERBB3 (erb-b2 receptor tyrosine kinase 3): Kd 4.5 uM
- LCK (LCK proto-oncogene, Src family tyrosine kinase): Kd 0.57 uM
- CSNK1E (casein kinase 1 epsilon): Kd 1.3 uM
- MKNK2 (MAPK interacting serine/threonine kinase 2): Kd 1.6 uM
- EPHB6 (EPH receptor B6): Kd 3.1 uM
- MAP2K5 (mitogen-activated protein kinase kinase 5): Kd 1.3 uM
- SLK (STE20 like kinase): Kd 3.7 uM
- IRAK1 (interleukin 1 receptor associated kinase 1): Kd 0.24 uM
- STK10 (serine/threonine kinase 10): Kd 4.3 uM
